GO term: 4-aminobutyrate:2-oxoglutarate transaminase activity
Species: Nakaseomyces glabratus CBS 138
Database: Gene Ontology annotations
Description: Catalysis of the reaction: 2-oxoglutarate + 4-aminobutanoate = L-glutamate + succinate semialdehyde.
Identifier: GO:0034386
Parent terms: is a transaminase activity
Aspect: molecular function
Evidence codes: IEA electronic annotation

Genes annotated directly (1):
- CAGL0D04026g: enables, IEA
